Organism: Homo sapiens
Source: miEAA, GO Annotations indirect mature

microRNAs (86):
- hsa-miR-6873-5p
- hsa-miR-4645-5p
- hsa-miR-3689d
- hsa-miR-6127
- hsa-miR-6780a-5p
- hsa-miR-34c-5p
- hsa-miR-7977
- hsa-let-7g-5p
- hsa-miR-6785-5p
- hsa-miR-6133
- hsa-miR-6501-3p
- hsa-miR-1910-3p
- hsa-miR-23a-5p
- hsa-miR-320a-3p
- hsa-miR-34a-5p
- hsa-miR-6089
- hsa-miR-4257
- hsa-miR-124-3p
- hsa-miR-650
- hsa-miR-192-5p
- hsa-miR-4756-5p
- hsa-miR-1286
- hsa-miR-6779-5p
- hsa-miR-193b-3p
- hsa-let-7c-5p
- hsa-miR-877-3p
- hsa-miR-3663-3p
- hsa-miR-4722-5p
- hsa-miR-6129
- hsa-miR-30c-2-3p
- hsa-miR-6871-3p
- hsa-miR-4739
- hsa-miR-4284
- hsa-miR-6788-5p
- hsa-miR-7106-5p
- hsa-miR-3689a-3p
- hsa-miR-98-5p
- hsa-miR-450a-1-3p
- hsa-miR-4695-5p
- hsa-miR-3612
- hsa-miR-30c-1-3p
- hsa-miR-30c-5p
- hsa-miR-199a-5p
- hsa-miR-4728-5p
- hsa-miR-887-5p
- hsa-miR-130b-5p
- hsa-miR-6734-3p
- hsa-miR-3122
- hsa-miR-6513-5p
- hsa-miR-23b-5p
- hsa-miR-3689b-3p
- hsa-miR-6511a-5p
- hsa-miR-4650-5p
- hsa-miR-1321
- hsa-miR-6130
- hsa-miR-4510
- hsa-let-7a-5p
- hsa-miR-449a
- hsa-miR-149-3p
- hsa-miR-1827
- hsa-miR-6799-5p
- hsa-miR-17-3p
- hsa-miR-486-3p
- hsa-miR-3689c
- hsa-miR-449b-5p
- hsa-miR-873-5p
- hsa-miR-335-5p
- hsa-miR-183-5p
- hsa-miR-383-3p
- hsa-miR-6868-3p
- hsa-miR-3667-3p
- hsa-miR-1273h-5p
- hsa-miR-4673
- hsa-miR-204-5p
- hsa-miR-30b-3p
- hsa-miR-6851-5p
- hsa-miR-6847-5p
- hsa-miR-30a-5p
- hsa-miR-21-5p
- hsa-miR-6883-5p
- hsa-miR-338-3p
- hsa-miR-24-3p
- hsa-miR-1226-3p
- hsa-miR-3913-5p
- hsa-miR-5693
- hsa-miR-199b-5p

microRNA set: smooth muscle cell migration (GO:0014909)
